# U2-type post-spliceosomal complex

Organism: Bos taurus
Source: Gene Ontology annotations
Aspect: cellular component
Evidence codes: IBA biological aspect of ancestor

A spliceosomal complex that is formed following the second splicing event and contains the spliced product, the excised intron, and three snRNPs, U5, U2 and U6.

Genes annotated directly (1):
- PRPF18 (pre-mRNA processing factor 18): part of, IBA

Identifier: GO:0071021
Synonyms: major post-spliceosomal complex
Parent terms: is a U2-type spliceosomal complex; is a post-spliceosomal complex
